Organism: Mus musculus
Source: MSigDB 2026.2.Mm, Mammalian Phenotype Ontology

Members (72):
Timp3 Ncoa6 Wdr27 Adtrp Pnpla6 Lox Gm5148 Runx1 Thsd4 Reck Tmbim1 Tsc2 Nphs2 Cdsn Mrtfb Mlst8 Vegfa Vcl Atp7a Tgfbr2 Pdlim7 Tgfbr1 Amot Prrc2b Tgfb2
C1galt1 Abcc9 Crim1 Itga3 Nkx2-5 Fbln1 Dnajb11 Gla Acvrl1 Syk Mus81 Apoe Efemp2 Pax3 Fbn1 Antxr2 Kcnh2 Lsm1 Tnf Pdgfb Ptger4 Spart Tie1 Gng5 G6pdx
Commd9 Fnip1 Ccm2 Hand2 Setd5 Col4a1 Cyp2e1 Krit1 Oas1c Col4a5 Ntf3 Timp1 Klf15 Lama4 Asb7 Tcf7l1 Parva Pkd1 Ptk7 Klrb1 Hbegf Foxc2

Gene set: MP_DILATED_VASCULATURE
stretched or widened aperture of the luminal space of one or more of the blood vessels
Exact source: MP:0004938
